Organism: Homo sapiens
Source: ChEA3, ARCHS4 co-expression library
Content: the 300 genes whose expression follows the factor's most closely across public RNA-seq samples

Co-expressed genes (300):
ZBTB8B, CA5A, TCF23, ZNF556, FAM221A, NPFFR1, TSLIG3C, ZNF713, ZNF793, HCAR1, RBM22P2, TRIM73, PKD1L2, MORN3, AP4S1, TLCD2, PCDHB1, ZNF554, KIR3DX1, BCAS4, IZUMO2, ZNF716, ZNF506, HERC2P8, HERC2P5,
OR7D2, ZBTB8A, ZNF665, TMEM266, NMTRS-TGA3-1, IGHD1-1, IGHD1-14, IGHD1-20, IGHD1-26, IGHD1-7, IGHD1OR15-1A, IGHD1OR15-1B, IGHD2-21, IGHD4-11, IGHD4-17, IGHD4-23, IGHD4-4, IGHD4OR15-4A, IGHD4OR15-4B, IGHD5-12, IGHD5-18, IGHD5-24, IGHD5-5, IGHD5OR15-5A, IGHD5OR15-5B,
IGHD6-13, IGHD6-19, IGHD6-25, IGHD6-6, IGHD7-27, IGHVIII-22-2, TRBD1, TRDD1, TRDD2, TRDD3, TRIM60P10Y, ELOCP4, IGHD3OR15-3A, IGHD3OR15-3B, C5AR2, TSPY21P, KRTAP5-14P, ELOCP13, ZNF891, NMNAT1, MPV17L, YWHAEP2, MCF2L2, CYP3A43, IDO2,
TSPY16P, MTND3P3, IGHD2OR15-2A, IGHD2OR15-2B, OLA1P3, SLC35E3, ELOCP9, GTF2IRD2, ZNF774, GEMIN6, CDY8P, USHBP1, ZNF674, LRRC57, MOGAT3, PSPN, ZNF785, CATSPERG, MTND3P20, ATP1A4, TMEM105, TRIM72, PPP5D1P, ACBD7, MRPS17P1,
RPS6KA5, PDE4C, SPIRE2, ZNF850, PDZD7, IGKV2D-36, PDE11A, RHBG, PCDHGA6, SLC26A8, SLC36A2, MKRN9P, KIF6, U2AF2, CCNB3P1, DAND5, XKR9, RPS6P20, KCNG4, ELOCP10, ELOCP34, ZNF382, SLC52A1, NUGGC, SH2D3A,
ELOCP33, SLC9A4, KCTD19, FAAP24, F2RL3, MTND4P30, PDCD6IPP2, MARVELD3, CNR2, ADGRD2, METTL2B, PRR19, LRRC74B, ATXN7L3, SPACA6, CRIPTOP1, IHO1, STMND1, CCDC122, HINFP, USP9YP24, FOXL2NB, ZNF70, MTFMT, ZNF320,
RPL18AP15, ZNF383, GANAB, ATP8B3, PLA2G4C, RDH13, SLC25A45, BLTP2, TMEM213, RILPL1, BRK1P2, FAM153CP, OPA3, ABHD1, SCLY, LRRC36, FAM227A, P2RX5-TAX1BP3, PCDHA9, BNIP3P28, PGBD4, GLB1L3, PLEKHD1, UQCRHL, NOP9,
HYKK, VENTXP4, ASPA, TSSC2, UPF1, TCEANC2, CA5B, MPLKIP, ZNF26, PTGES3L, IGHVII-67-1, SLC25A16, NEK5, ISY1-RAB43, AMD1P4, RPL21P135, CASP16P, SLC14A2, TMSB4XP2, TERB1, HDGF, ZBTB3, OLA1P2, CEACAM22P, EIF4G1,
CHRNA7, FBXO48, TMEM236, APH1A, ZNF99, XPNPEP3, GABPB2, UBE2V1P7, CYP27C1, ZNF431, ZNF726, STPG1, CNKSR3, ZBTB25, CFAP92, RAD23B, ZNF969P, ANKS4B, WNT9B, BNIP3P37, POLN, TMEM192, TSPAN10, ZNF829, SPATA6L,
LRRC59, SMG5, PCDHA4, TAOK2, CLN3, WTIP, CATIP, ZNF8, ELOCP17, OPRD1, LYPD5, GALR1, ZNF527, ZKSCAN3, PRRC2A, CA6, BTBD7P1, RASGRP3, NFE2L1, RPL7P6, MANSC1, GTF2IP7, NACC1, RBMY2UP, HDLBP,
DHODH, CABP4, DAPK2, KDM5C, ZNF396, METTL21A, MOGS, ZNF490, OPHN1, BAG6, SCIMP, FAM221B, PBX2, FAM120A, ZDHHC24, TMEM68, RNFT2, PCBD2, RAB35, RPLP0P2, CRPPA, PXMP4, KLHL33, GSTT4, ARF3,
LRRD1, NICN1, TOGARAM2, FAM168B, AFMID, ZNF90P3, LRTOMT, BCL2L15, DMC1, ZDHHC5, HNRNPA1P40, SZRD1, HAP1, DDX50P1, TRAF7, USP5, STRC, SLC36A3, MED15P9, MINK1, SMIM31, PRPF19, ZNF835, NOS1, ACIN1

Transcription factor: ZNF843 (zinc finger protein 843)
